Organism: Drosophila melanogaster
Source: FlyEnrichr library GO Biological Process GeneRIF
Set type: genes linked to the term through PubMed papers that mention both

Genes (13):
- oc (ocelliless)
- Kr (Kruppel)
- H15 (H15)
- hb (hunchback)
- mid (midline)
- cad (caudal)
- N (Notch)
- ey (eyeless)
- pros (prospero)
- CycE (Cyclin E)
- Abd-B (Abdominal B)
- svp (seven up)
- klu (klumpfuss)

Gene list: neuroblast fate specification (GO:0014018)
